SPCS1 (Homo sapiens): relations recorded in curated interaction databases

SPCS1 interacts with ADAM30 (BioGRID) [PMID 33961781]; ADAM33 (BioGRID) [PMID 33961781]; AGPAT3 (BioGRID) [PMID 33961781]; ALPL (BioGRID) [PMID 33961781]; AQP2 (BioGRID) [PMID 28931009]; ARSG (IntAct/BioGRID) [PMID 28514442]; ARSK (BioGRID) [PMID 33961781]; ATP12A (BioGRID) [PMID 33961781]; ATP13A3 (BioGRID) [PMID 33961781]; BCAR1 (BioGRID) [PMID 33001583]; BRCA1 (BioGRID) [PMID 34591612]; BTN2A3P (BioGRID) [PMID 33961781]; BUD13 (BioGRID) [PMID 33961781]; C12orf43 (BioGRID) [PMID 33961781]; CA9 (BioGRID) [PMID 28692057]; CACNA2D3 (BioGRID) [PMID 33961781]; CANX (BioGRID) [PMID 35271311]; CAVIN1 (BioGRID) [PMID 33961781]; CCDC47 (BioGRID) [PMID 35271311]; CCDC51 (BioGRID) [PMID 33961781]; CLCC1 (BioGRID) [PMID 33961781]; COPE (BioGRID) [PMID 35271311]; CRELD1 (BioGRID) [PMID 33961781]; CTSF (BioGRID) [PMID 33961781]; CXCR6 (BioGRID) [PMID 33961781].
SPCS1 interacts with CYB5R3 (BioGRID) [PMID 31536960]; DCAF13 (BioGRID) [PMID 33961781]; DDX46 (BioGRID) [PMID 33961781]; DHX16 (BioGRID) [PMID 33961781]; DMXL2 (BioGRID) [PMID 33961781]; DNASE1L1 (IntAct/BioGRID) [PMID 26186194, 28514442]; DNTTIP2 (BioGRID) [PMID 33961781]; EFNA4 (BioGRID) [PMID 33961781]; ELOA (BioGRID) [PMID 33961781]; EMC1 (BioGRID) [PMID 27342126]; EMC2 (BioGRID) [PMID 27342126]; EMC4 (BioGRID) [PMID 33961781]; ERBB2 (BioGRID) [PMID 33961781]; ESF1 (BioGRID) [PMID 33961781]; FBXL14 (BioGRID) [PMID 33961781]; FIS1 (BioGRID) [PMID 32296183]; FXYD6 (BioGRID) [PMID 32296183]; GABRA3 (IntAct/BioGRID) [PMID 28514442, 33961781]; GMNN (BioGRID) [PMID 33961781]; GPC1 (BioGRID) [PMID 33961781]; GPC4 (BioGRID) [PMID 33961781]; GRIN3B (BioGRID) [PMID 33961781]; GTF2F1 (BioGRID) [PMID 33961781]; GTF2F2 (BioGRID) [PMID 33961781]; GTPBP4 (BioGRID) [PMID 33961781].
SPCS1 interacts with HABP4 (BioGRID) [PMID 33961781]; HRAS (IntAct) [PMID 30194290]; HSPA5 (BioGRID) [PMID 33961781]; HYAL4 (BioGRID) [PMID 33961781]; IGF1 (BioGRID) [PMID 33961781]; IWS1 (BioGRID) [PMID 33961781]; KLRK1 (BioGRID) [PMID 33961781]; KRAS (IntAct/BioGRID) [PMID 30194290]; LENG1 (BioGRID) [PMID 33961781]; LMAN1L (BioGRID) [PMID 33961781]; LSG1 (BioGRID) [PMID 33961781]; LYPD3 (IntAct/BioGRID) [PMID 26186194, 28514442, 33961781]; MAP1A (BioGRID) [PMID 33961781]; MAP3K20 (BioGRID) [PMID 33961781]; MBLAC2 (BioGRID) [PMID 33961781]; MGAT4C (IntAct/BioGRID) [PMID 28514442, 33961781]; MGST1 (BioGRID) [PMID 31536960]; MMGT1 (BioGRID) [PMID 27342126]; MOXD1 (IntAct/BioGRID) [PMID 28514442, 33961781]; MTDH (BioGRID) [PMID 33961781]; NAALAD2 (BioGRID) [PMID 32296183, 33961781]; NCLN (BioGRID) [PMID 35271311]; NEMF (BioGRID) [PMID 33961781]; NRAS (IntAct/BioGRID) [PMID 30194290]; NRN1 (BioGRID) [PMID 33961781].
SPCS1 interacts with NUMB (BioGRID) [PMID 33961781]; OTUD4 (BioGRID) [PMID 33961781]; OTULINL (BioGRID) [PMID 31056421]; PCDHGA3 (BioGRID) [PMID 33961781]; PKD2 (BioGRID) [PMID 33961781]; PLXNB2 (BioGRID) [PMID 33961781]; PROM1 (IntAct) [PMID 23084749]; PRPF38A (BioGRID) [PMID 33961781]; PRPF38B (BioGRID) [PMID 33961781]; PRRC2A (BioGRID) [PMID 33961781]; PRSS21 (BioGRID) [PMID 33961781]; PRTN3 (BioGRID) [PMID 33961781]; PVRIG (BioGRID) [PMID 26186194, 33961781]; RAC2 (BioGRID) [PMID 31871319]; RBM27 (BioGRID) [PMID 33961781]; RBM6 (BioGRID) [PMID 33961781]; RBMXL1 (BioGRID) [PMID 33961781]; RFT1 (BioGRID) [PMID 33961781]; RHBDD1 (BioGRID) [PMID 31177093]; RHOA (BioGRID) [PMID 31871319]; RHOC (BioGRID) [PMID 31871319]; RHOD (BioGRID) [PMID 31871319]; RHOF (BioGRID) [PMID 31871319]; RHOG (BioGRID) [PMID 31871319]; RIOK2 (BioGRID) [PMID 33961781].
SPCS1 interacts with RNF4 (BioGRID) [PMID 29180619]; RP9 (BioGRID) [PMID 33961781]; RPRM (BioGRID) [PMID 32296183]; RRP36 (BioGRID) [PMID 33961781]; RTN4R (BioGRID) [PMID 33961781]; SAFB2 (BioGRID) [PMID 33961781]; SEC11A (BioGRID) [PMID 33961781]; SEC11C (IntAct/BioGRID) [PMID 28514442, 33961781]; SLC19A2 (BioGRID) [PMID 33961781]; SLC22A2 (BioGRID) [PMID 31318583]; SLC25A46 (BioGRID) [PMID 32296183]; SLC28A2 (BioGRID) [PMID 33961781]; SLC29A1 (BioGRID) [PMID 33961781]; SLC9A6 (BioGRID) [PMID 33961781]; SLTM (BioGRID) [PMID 33961781]; SNRNP27 (BioGRID) [PMID 33961781]; SPATS2 (BioGRID) [PMID 33961781]; SPCS2 (BioGRID) [PMID 26186194, 33961781]; SPCS3 (BioGRID) [PMID 33961781]; SRFBP1 (BioGRID) [PMID 33961781]; SSMEM1 (IntAct/BioGRID) [PMID 28514442, 33961781]; ST3GAL3 (BioGRID) [PMID 33961781]; SYVN1 (BioGRID) [PMID 31056421]; TAF1A (BioGRID) [PMID 33961781]; TCTN2 (IntAct/BioGRID) [PMID 26638075].
SPCS1 interacts with TCTN3 (IntAct/BioGRID) [PMID 26638075]; TGOLN2 (BioGRID) [PMID 35696571]; TJP2 (BioGRID) [PMID 33961781]; TM2D2 (BioGRID) [PMID 33961781]; TM2D3 (IntAct/BioGRID) [PMID 26186194, 28514442]; TMED4 (BioGRID) [PMID 33961781]; TMEM106B (BioGRID) [PMID 33545068]; TMEM74 (BioGRID) [PMID 32296183]; TOMM22 (BioGRID) [PMID 33961781]; TP53 (BioGRID) [PMID 32807901]; TREM1 (BioGRID) [PMID 33961781]; TRIP12 (BioGRID) [PMID 33961781]; TSPAN31 (BioGRID) [PMID 33961781]; TSPAN5 (BioGRID) [PMID 26186194, 33961781]; TTYH1 (BioGRID) [PMID 33961781]; UBXN8 (BioGRID) [PMID 32296183]; UNK (BioGRID) [PMID 25737280]; UTP18 (BioGRID) [PMID 33961781]; VAPA (BioGRID) [PMID 35271311]; VNN2 (BioGRID) [PMID 33961781]; WBP11 (BioGRID) [PMID 33961781]; WNT6 (BioGRID) [PMID 33961781]; YIPF2 (BioGRID) [PMID 32296183]; ZGPAT (BioGRID) [PMID 33961781].
SPCS1 is in a complex with SEC11A (IntAct) [PMID 14681455, 34388369]; SEC11C (IntAct) [PMID 14681455, 34388369]; SPCS2 (IntAct) [PMID 14681455, 34388369]; SPCS3 (IntAct) [PMID 14681455, 34388369].